regulation of cellular component size
Homo sapiens, Harmonizome dataset GO Biological Process Annotations

A process that modulates the size of a cellular component. (Gene Ontology, GO_0032535)

Link: http://amigo.geneontology.org/amigo/term/GO:0032535
Set type: biological process
Association: gene-biological process associations from curated gene annotations
Measurement: association by literature curation

Genes (169):
ACTR2 ACTR3 ACTR3B ACTR3C ADD1 ADD2 AKT1 AKT1S1 ALOX15 ALS2 ARF6 ARFGEF1 ARHGAP5 ARPC1A ARPC1B ARPC2 ARPC3 ARPC5 ARPC5L ATP2B2 AVIL BAG4 BAIAP2L1 C15orf62 CAPG
CAPZA1 CAPZA2 CAPZA3 CAPZB CARMIL1 CAV3 CCL11 CCL21 CCL24 CCL26 CCR7 CDC42EP1 CDC42EP2 CDC42EP3 CDC42EP4 CDC42EP5 CDK4 CFL1 CFL2 CIT CLN8 CNTN2 CORO1A CREB1 CSF3
CTTN CXCL12 DEPTOR DLG1 DMTN DSTN E2F4 EDN1 EPS8 EVL F2RL1 FER FHOD3 FMN1 GRB2 GSN HAX1 HCK HP1BP3 HSP90AB1 ICAM1 IL7R INF2 IQGAP2 IQGAP3
JMY KANK1 KEL KIRREL1 LAMTOR4 LAMTOR5 LATS1 LIMA1 LMOD1 LMOD2 LMOD3 MAP3K1 MLST8 MTOR MYADM NCK1 NCK2 NCKAP1L NEB NEFL NEFM NPHS1 PAK3 PDXP PEX11A
PEX11B PEX11G PFN1 PFN2 PLEK PLEKHH2 PREX1 PRKCD PRKCE PRR16 PTEN PTK2B PYCARD RAB11A RAB22A RAB3B RAB5A RAC1 RARG RASA1 RB1CC1 RDX RET RICTOR RPTOR
SCIN SEMA5A SH3BGRL3 SHROOM2 SLIT2 SNF8 SPECC1L SPIRE1 SPIRE2 SPTA1 SPTAN1 SPTB SPTBN1 SPTBN2 SPTBN4 SPTBN5 SSH1 SSH2 SSH3 TENM1 TMEM123 TMOD1 TMOD2 TMOD3 TMOD4
TMSB10 TMSB4X TMSB4Y TP73 TRIM27 TRIOBP TSC1 TSC2 TWF1 TWF2 UCN VASP VIL1 VILL WASHC1 WDTC1 WNT7A WNT7B XK
